Organism: Macaca mulatta
Source: Gene Ontology annotations
Aspect: biological process
Evidence codes: IEA electronic annotation

Genes annotated directly (1):
- SLC12A5 (solute carrier family 12 member 5): involved in, IEA

Further genes annotated to more specific terms (6):
OXSR1, MYLK, SLC12A6, TRPV4, STK39, SLC4A11

GO term: hypotonic response
Any process that results in a change in state or activity of a cell or an organism (in terms of movement, secretion, enzyme production, gene expression, etc.) as a result of detection of, or exposure to, a hypotonic environment, i.e. an environment with a lower concentration of solutes than the organism or cell.
Identifier: GO:0006971
Synonyms: hypo-osmotic response
Parent terms: is a response to osmotic stress
Child terms with annotated genes: hypotonic salinity response (2); cellular hypotonic response (6)
